Transcription factor: MYT1 (myelin transcription factor 1)
Species: Homo sapiens
Database: ChEA3 tissue library, hematopoietic
Content: genes co-expressed with the factor in samples of this tissue

Co-expressed genes (300):
SCRT1, NSG2, VIP, OR13F1, GTF2IP9, AC079325.5, CELF3, ZNF680P1, CNTFR, TFAP2B, PHF21B, MAB21L1, NEFL, STMN2, CHGA, TRIM67, INA, PHYHIPL, TH, MARCHF11, NPM1P49, RP1-37M3.8, CDK5R2, SLC18A3, NEFM,
PHOX2B, PCDHA8, HRH3, L1CAM, SNAP91, SHC3, MAP2, TAGLN3, HAND2, PRPH, CH17-140K24.5, HMX1, FAM163B, OTOGL, PIGQ, MYCN, CPLX2, GNAO1, PHOX2A, MAB21L2, RGS5, VGF, NRCAM, SRRM3, NMNAT2,
TLX2, GRIA2, IGSF9B, ELAVL4, FAM167A, CHST8, INSM2, TPBGL, SCRT2, DDC, KIF5C, FABP6, ADAMTS19, ST8SIA2, HCN2, HEMGN, GAP43, PCDHB6, SLITRK6, TBX3, LGR5, TUB, MEX3A, PLPPR5, NIP7P3,
DQX1, RIMS4, AC009336.19, SYN2, RIMBP2, NACAD, DPYSL4, SCG2, HOXD9, PDZD4, GGTA1P, TNS1, SELENBP1, ADAMTS9, HOXD4, PCDHB4, XXBAC-BPGBPG24O18.1, AKIRIN1P1, HOXC5, CDCA4P3, CTSE, PRSS12, SCGN, KIF26A, GAL3ST3,
CHRM2, SNAP25, FAIM2, XKR7, CACNG7, SYNPO2, RP11-659G9.1, AL049829.1, ATP1A3, RTL5, CLVS2, OR13C5, ARVCF, KIF21A, KCNC1, SFRP1, RP11-301G23.1, RP5-849L7.1, UNC5B, TBX2, CEND1, GYPA, TMOD1, UCHL1, HOXC8,
PCDHA12, NKAIN1, ACSL6, CNTN2, TRIM10, SLC6A15, ANK2, PCDHA11, PAQR9, DOK4, GRIN1, SDHC, GPR50, RP11-372E1.7, CSRNP3, ODAM, PTCHD4, MTND5P26, PLPPR4, JRKL, CA3, HOXC4, TUBB2B, RHCE, RBFOX2,
AC073091.2, SOX6, ACHE, FEV, ATP6V0A1, INSRR, PDIA2, SLC2A1, RP11-720N19.1, RP11-656G20.1, CHRNB2, RP11-73E6.2, AC009014.3, FAT4, ALAS2, JPH4, FECH, EPB42, TSPO2, SYT4, KLHL13, CRMP1, HBM, CNTN1, TCEAL7,
BTNL10P, MMP24, SNCA, RP11-673D15.9, B4GALNT1, FAM222A, DCX, AC006116.14, PCDHAC2, PTPRN, VAX2, LRRC4B, CRABP2, DPT, MTUS1, IGFBPL1, PFN2, TMEM151B, ADAM23, ARMC1, RP11-415I12.2, C14orf132, TMEM198, RNF182, CCDC177,
KIF26B, ASCL1, HBD, PCDHA2, EML5, HMBS, OLFM2, CBLN1, ACTL6B, SLC22A17, PTN, PCDH1, ABCB6, SCG5, RPL29P7, KIAA0408, HOXD8, JAZF1, KEL, SLC4A1, RAB2B, AC108059.2, ARB2A, GULP1, HR,
SKP1P1, KCNJ8, MLLT11, CTB-127M13.1, SPRR2F, HELQ, CCND1, TWIST1, NCS1, ANKRD26P4, RAI2, ABCB10, ADGRL1, MARK1, MTATP6P19, STRADB, PRDX2, AQP1, LRRTM1, MSH5, AXDND1, DMTN, RANBP10, MAP1B, SLC25A39,
UNC5C, GDAP1L1, GATA3, OR5AO1P, TBL1YP1, KCNQ2, AC116050.1, AHSP, MACROH2A2, TMEM72, NES, SLC6A8, COL22A1, GPRIN1, RP5-1022E24.6, OR55B1P, HOXD3, YPEL4, MPTX1, ISL1, CDY7P, PTMS, CACNG4, RET, DCHS1,
ZNF536, TSSK4, RIPOR3, CCDC87, AC068287.1, RP3-336K20__B.2, RP11-56P9.4, UNC5A, VDAC1P12, CPE, PCDHGC4, RP11-453D16.1, CLK3, RP11-317M22.1, OR7E99P, RP11-169D4.4, LL22NC03-48A11.14, TUBB2A, CA2, RP11-345P4.11, RP11-473E1.1, RP11-609L23.3, RP11-164O23.5, RP11-413E6.2, KRTAP22-1
